microRNA set: PDCD7
Species: Homo sapiens
Database: miEAA, NPInter mature

microRNAs (6):
hsa-miR-615-3p, hsa-miR-668-3p, hsa-miR-224-3p, hsa-miR-518c-3p, hsa-miR-616-3p, hsa-miR-373-3p
